Organism: Homo sapiens
Source: Human Reference Atlas ASCT+B tables
Organ: allen brain
References: Siletti, Kimberly et al. 2022. "Transcriptomic diversity of cell types across the adult human brain." bioRxiv. https://doi.org/10.1101/2022.10.12.511898; https://doi.org/10.1101/2022.10.12.511898

Gene markers (2):
AC084149.2 OPALIN

Cell type: COP_41, allen brain
Located in: brain
